Disease: congenital nongoitrous hypothyroidism 2
Species: Xenopus laevis
Database: Alliance of Genome Resources disease annotations
Description: A congenital hypothyroidism that has material basis in heterozygous mutation in the PAX8 gene on chromosome 2q13.
Identifier: DOID:0070124
Synonyms: athyreotic hypothyroidism; CHNG2; congenital hypothyroidism due to thyroid dysgenesis; congenital hypothyroidism due to thyroid dysgenesis or hypoplasia
Parent terms: is a autosomal dominant disease; is a thyroid malformation; is a Congenital Nongoitrous Hypothyroidism
Evidence codes: IEA electronic annotation

Associated genes (2):
- pax8.L (paired box 8 L homeolog): implicated via orthology, IEA based on PAX8 (Hsa)
- pax8.S (paired box 8 S homeolog): implicated via orthology, IEA based on PAX8 (Hsa)
